Organism: Homo sapiens
Source: miEAA, GO Annotations indirect mature

microRNAs (32):
- hsa-miR-1262
- hsa-miR-152-5p
- hsa-miR-182-3p
- hsa-miR-26b-5p
- hsa-miR-29b-1-5p
- hsa-miR-3157-5p
- hsa-miR-3692-5p
- hsa-miR-371a-5p
- hsa-miR-371b-5p
- hsa-miR-372-5p
- hsa-miR-373-5p
- hsa-miR-423-3p
- hsa-miR-4252
- hsa-miR-4264
- hsa-miR-4290
- hsa-miR-4701-3p
- hsa-miR-542-3p
- hsa-miR-597-3p
- hsa-miR-6071
- hsa-miR-616-5p
- hsa-miR-622
- hsa-miR-661
- hsa-miR-6736-5p
- hsa-miR-6742-3p
- hsa-miR-6764-3p
- hsa-miR-6776-5p
- hsa-miR-6824-3p
- hsa-miR-6828-3p
- hsa-miR-6884-3p
- hsa-miR-6889-3p
- hsa-miR-92a-3p
- hsa-miR-93-3p

microRNA set: RNA ligase (ATP) activity (GO:0003972)
